Organism: Arabidopsis thaliana
Source: Gene Ontology annotations
Aspect: biological process
Evidence codes: IPI physical interaction

Genes annotated directly (1):
- PRL (Minichromosome maintenance (MCM2/3/5) family protein): acts upstream of or within, IPI with EDA35 PMID:30484867

Further genes annotated to more specific terms (50):
- LGO (LOSS OF GIANT CELLS FROM ORGANS)
- AT2G37610 (uncharacterized protein)
- APC6 (anaphase promoting complex 6)
- GTL1 (GT-2-like 1)
- AT3G18580 (Nucleic acid-binding, OB-fold-like protein)
- SIM (cyclin-dependent protein kinase inhibitor)
- AT3G02820 (zinc knuckle (CCHC-type) family protein)
- AT5G40460 (cyclin-dependent kinase inhibitor SMR3-like protein)
- OSB3 (organellar single-stranded DNA binding protein 3)
- RBR1 (retinoblastoma-related 1)
- ATIM (timeless family protein)
- MYB100 (myb domain protein 100)
- AT5G02220 (cyclin-dependent kinase inhibitor)
- AT1G10690 (cyclin-dependent kinase inhibitor)
- PTAC9 (plastid transcriptionally active 9)
- DAR2 (DA1-related protein 2)
- MYB3R-4 (myb domain protein 3r-4)
- AT3G20898 (uncharacterized protein)
- MTSSB (mitochondrially targeted single-stranded DNA binding protein)
- AT1G51355 (cyclin-dependent kinase inhibitor SMR3-like protein)
- CDKB1;2 (cyclin-dependent kinase B1;2)
- CDT1A (CDT1-like protein A)
- ABAP1 (ARMADILLO BTB protein 1)
- HPY2 (RING/U-box superfamily protein)
- AT1G08180 (cyclin-dependent kinase inhibitor)
- CDKB1;1 (cyclin-dependent kinase B1;1)
- AT1G63100 (GRAS family transcription factor)
- SMT2 (sterol methyltransferase 2)
- MEE22 (maternal effect embryo arrest 22)
- AT5G52950 (LIM domain protein)
- DEK1 (calpain-type cysteine protease family)
- DEL1 (DP-E2F-like 1)
- ERMO2 (Sec23/Sec24 protein transport family protein)
- CR4 (crinkly4)
- MYB22 (myb domain protein 22)
- AT5G02420 (cyclin-dependent kinase inhibitor SMR3-like protein)
- ICK3 (Cyclin-dependent kinase inhibitor family protein)
- MYB88 (myb domain protein 88)
- AT4G36860 (LIM domain-containing protein)
- AT1G60783 (cyclin-dependent kinase inhibitor SMR2-like protein)
- RRG (sporulation protein (DUF155))
- OSB1 (Primosome PriB/single-strand DNA-binding protein)
- DA1 (DA1)
- CCS52A2 (cell cycle switch protein 52 A2)
- APC10 (anaphase promoting complex 10)
- FLP (Duplicated homeodomain-like superfamily protein)
- ABP1 (endoplasmic reticulum auxin binding protein 1)
- OSB4 (organellar single-stranded DNA binding protein 4)
- AT1G07500 (uncharacterized protein)
- CDT1B (CDT1-like protein B)

GO term: regulation of DNA-templated DNA replication
Any process that modulates the rate, frequency, or extent of DNA-templated DNA replication, the process in which new strands of DNA are synthesized.
Identifier: GO:0090329
Synonyms: regulation of DNA-dependent DNA replication
Parent terms: is a regulation of DNA replication
Regulates: regulates DNA-templated DNA replication
Child terms with annotated genes: regulation of DNA-templated DNA replication initiation (3); regulation of DNA endoreduplication (38); regulation of mitochondrial DNA replication (6); negative regulation of DNA-templated DNA replication (10); positive regulation of DNA-templated DNA replication (12)
